Gene set: BCLAF1 human tf ARCHS4 coexpression
Species: Homo sapiens
Database: Enrichr library ARCHS4 TFs Coexp
Set type: genes whose expression correlates most with the named gene across public RNA-seq samples
Resource: http://amp.pharm.mssm.edu/archs4

Genes (299):
DCAF16, IARS1, ZNF326, CAPRIN1, MRE11, NOLC1, PRPF38A, NUP50, MYCBP2, HNRNPC, ZNF85, SCAF11, NUDT21, EIF1AX, MSH2, PRPF40A, FANCI, OTUD4, WDR3, BRCA2, SRSF10, POLA1, TMPRSS5, DDX46, ABCE1,
HEATR1, UBR5, ANKRD28, MIB1, HNRNPA1, RBM28, MUM1, TMEM135, SFPQ, RFXAP, TMPO, CCDC14, NAA15, DEAF1, ARFGEF1, WRN, NPM1, SIN3A, MMS22L, PHF3, SUZ12, HNRNPA2B1, NVL, SMC3, ZNF146,
SMU1, PPP6R3, XPO1, RBM27, KLHL15, F8A1, RIF1, POLR2B, BRAF, NOP58, RICTOR, AQR, PRP4K, FAM111A, RANBP2, SREK1, ATF7IP, GPBP1, MGA, RNMT, TVP23BP1, HNRNPDL, ZC3H11A, NASP, AC090453.1,
SLAIN1, MAK16, ZNF107, SYNCRIP, ZBTB21, DICER1, DNAJC2, ANAPC1, RRP15, MCM8, PPIAP33, UBE3A, INTS2, DNAJB14, MPHOSPH10, DDX3X, NLGN4X, PUM2, LTV1, TMED8, LIN7C, G3BP1, HELLS, LDHB, SRSF7,
NUP155, ADNP2, CEBPZ, GTPBP4, PRKDC, SASS6, PKN2, DPP8, MIS18BP1, CEP95, MAPK1IP1L, TCERG1, XRCC5, OGT, SF3B1, ZNF253, ZNF100, TRIM33, GMPS, API5, RBM12, DENR, U2SURP, HAPSTR1, DDX21,
ZNF24, QSER1, RBAK, DNAJC21, PHIP, THUMPD1, HAUS6, PDS5A, BIRC6, MSH6, SMARCA5, EIF4B, ZNF207, SEH1L, SINHCAF, KNTC1, EPRS1, MDM4, MTREX, GEN1, DCP2, WDR43, JMJD1C, TASOR2, BTAF1,
MRPL42, CEP350, RLIG1, HNRNPU, RNF138, CD2AP, RP11-556O9.3, WDR75, CSE1L, SMARCC1, NSD1, ZRANB2, TOPBP1, SETD2, SUPT16H, NPM1P13, CHML, CDC7, NUP58, LARS1, BCAT1, WAPL, FAM32A, NAA25, ZNF510,
MRS2, NUFIP2, MARK1, SP3, PSIP1, CHD2, SPEN, BRD10, NIPBL, DNTTIP2, RBBP4, AC007386.3, DDX6, L1TD1, PCF11, PAXBP1, MYSM1, PPP1R15B, SMC4, RBM39, FUBP1, G3BP2, SBNO1, THRAP3, HSPE1P13,
DHX15, USP24, HSPD1, MED1, SCRT2, QTRT2, TRA2B, MAP3K2, AMD1, KIAA1143, LRPPRC, DHX9, CHD1, ZNF43, ESCO1, BCLAF1P1, RFC1, GNAI3, PAICS, ARID2, BDP1, DDX18, N4BP2, UTP15, SLC38A1,
BMS1, ZNF292, EIF3A, MED13L, NAE1, RP11-437B10.1, CCNT1, PTAR1, USP1, NR2C2, ZNF451, LRCH3, AHCTF1, CBX5, PDZD8, DDX5, JADE1, BZW1, TPP2, PRRC2C, KIF11, DYRK1A, TPR, USP34, ZFR,
HDAC8, HNRNPR, BPTF, SET, SMARCAD1, NBN, NAP1L1, EIF3E, RLIM, SOS2, SRSF3, IRAK1BP1, ZNF460, SRSF1, PSMD12, ESRRG, ZBTB44, AZIN1, FYTTD1, DCX, HSP90AB1, SLTM, PPAT, CPSF6, CASD1,
PIKFYVE, PRDM2, NUP153, BCLAF1P2, MORF4L1, ACBD3, SRSF6, MAPK6, IREB2, TBL1XR1, LARP4, EIF4E, RPS3AP30, KRR1, CNOT8, RSL1D1, TAF3, NEMF, DEK, WDR36, ICE1, CCT2, SCAF8, CDK12
